Notch binding
Homo sapiens, Harmonizome dataset GO Molecular Function Annotations 2025

Interacting selectively and non-covalently with the Notch (N) protein, a surface receptor. (Gene Ontology, GO_0005112)

Link: http://amigo.geneontology.org/amigo/term/GO:0005112
Set type: molecular function
Association: gene-molecular function associations from curated gene annotations
Measurement: association by literature curation

Genes (24):
- AAK1 (AP2 associated kinase 1)
- ADAM17 (ADAM metallopeptidase domain 17)
- ATRNL1 (attractin like 1)
- CCN3 (cellular communication network factor 3)
- CHAC1 (ChaC glutathione specific gamma-glutamylcyclotransferase 1)
- CUL3 (cullin 3)
- DLK2 (delta like non-canonical Notch ligand 2)
- DLL1 (delta like canonical Notch ligand 1)
- DLL3 (delta like canonical Notch ligand 3)
- DLL4 (delta like canonical Notch ligand 4)
- DNER (delta/notch like EGF repeat containing)
- DTX1 (deltex E3 ubiquitin ligase 1)
- GALNT11 (polypeptide N-acetylgalactosaminyltransferase 11)
- HIF1AN (hypoxia inducible factor 1 subunit alpha inhibitor)
- JAG1 (jagged canonical Notch ligand 1)
- JAG2 (jagged canonical Notch ligand 2)
- KCTD10 (potassium channel tetramerization domain containing 10)
- MEGF10 (multiple EGF like domains 10)
- NCOR2 (nuclear receptor corepressor 2)
- NOTCH2NLB (notch 2 N-terminal like B)
- NOTCH4 (notch receptor 4)
- SNED1 (sushi, nidogen and EGF like domains 1)
- SNW1 (SNW domain containing 1)
- TCIM (transcriptional and immune response regulator)
